# PAX5 (paired box 5) (part 4 of 4)

Organism: Homo sapiens
Source: TFLink, small- and large-scale evidence

Targets, continued:
SLC23A1, SLC23A2, SLC24A1, SLC24A3, SLC25A1, SLC25A10, SLC25A11, SLC25A12, SLC25A13, SLC25A14, SLC25A15, SLC25A16, SLC25A17, SLC25A19, SLC25A20, SLC25A22, SLC25A23, SLC25A24, SLC25A25, SLC25A26, SLC25A27, SLC25A28, SLC25A29, SLC25A3, SLC25A30,
SLC25A32, SLC25A33, SLC25A35, SLC25A36, SLC25A37, SLC25A38, SLC25A39, SLC25A4, SLC25A40, SLC25A42, SLC25A43, SLC25A45, SLC25A46, SLC25A5, SLC25A51, SLC25A52, SLC25A53, SLC25A6, SLC26A11, SLC26A2, SLC26A5, SLC26A6, SLC27A1, SLC27A2, SLC27A3,
SLC27A4, SLC27A5, SLC27A6, SLC29A1, SLC29A2, SLC29A3, SLC2A1, SLC2A11, SLC2A13, SLC2A4, SLC2A4RG, SLC2A5, SLC2A6, SLC2A8, SLC2A9, SLC30A1, SLC30A3, SLC30A4, SLC30A5, SLC30A6, SLC30A7, SLC30A9, SLC31A1, SLC31A2, SLC33A1,
SLC33A2, SLC35A2, SLC35A3, SLC35A4, SLC35A5, SLC35B1, SLC35B2, SLC35B3, SLC35B4, SLC35C1, SLC35D1, SLC35D2, SLC35D3, SLC35D4, SLC35E1, SLC35E2A, SLC35E2B, SLC35E3, SLC35E4, SLC35F1, SLC35F2, SLC35F5, SLC35F6, SLC35G1, SLC35G5,
SLC35G6, SLC35H1, SLC36A1, SLC36A4, SLC37A1, SLC37A2, SLC37A3, SLC38A1, SLC38A10, SLC38A12, SLC38A2, SLC38A6, SLC38A7, SLC38A8, SLC38A9, SLC39A1, SLC39A10, SLC39A11, SLC39A13, SLC39A14, SLC39A3, SLC39A6, SLC39A7, SLC39A8, SLC39A9,
SLC3A2, SLC41A1, SLC41A2, SLC43A2, SLC43A3, SLC44A1, SLC44A3, SLC44A4, SLC45A2, SLC45A3, SLC45A4, SLC46A1, SLC46A3, SLC47A1, SLC48A1, SLC49A3, SLC49A4, SLC4A11, SLC4A1AP, SLC4A2, SLC4A4, SLC4A5, SLC4A7, SLC4A8, SLC50A1,
SLC52A2, SLC5A2, SLC5A3, SLC5A6, SLC60A1, SLC60A2, SLC61A1, SLC66A1, SLC66A2, SLC66A3, SLC67A1, SLC67A2, SLC68A1, SLC6A17, SLC6A20, SLC6A3, SLC6A4, SLC6A6, SLC6A7, SLC71A1, SLC71A2, SLC71A3P, SLC75A1, SLC7A1, SLC7A11,
SLC7A14, SLC7A5, SLC7A6, SLC7A6OS, SLC7A7, SLC7A8, SLC8B1, SLC9A1, SLC9A2, SLC9A3, SLC9A5, SLC9A6, SLC9A7, SLC9A8, SLC9B1, SLC9B2, SLC9C1, SLC9D1, SLCO2B1, SLCO3A1, SLCO4A1, SLCO4C1, SLCO5A1, SLF1, SLF2,
SLFN11, SLFN12, SLFN12L, SLFN13, SLFN5, SLFNL1, SLIRP, SLIRP-OT1, SLIT1, SLIT2, SLIT3, SLITRK1, SLITRK5, SLK, SLMAP, SLTM, SLU7, SLX4, SLX4IP, SLX9, SMAD2, SMAD3, SMAD4, SMAD5, SMAD6,
SMAD7, SMAGP, SMAP1, SMAP2, SMARCA2, SMARCA4, SMARCA5, SMARCAD1, SMARCAL1, SMARCB1, SMARCC1, SMARCC2, SMARCD1, SMARCD2, SMARCD3, SMARCE1, SMC1A, SMC2, SMC3, SMC4, SMC5, SMC6, SMCHD1, SMCO4, SMCR8,
SMDT1, SMG1, SMG5, SMG6, SMG7, SMG8, SMG9, SMIM1, SMIM10L1, SMIM10L2A, SMIM10L2B, SMIM12, SMIM13, SMIM14, SMIM15, SMIM19, SMIM20, SMIM26, SMIM28, SMIM29, SMIM30, SMIM5, SMIM7, SMIM8, SMKR1,
SMNDC1, SMO, SMPD1, SMPD2, SMPD3, SMPD4, SMPDL3A, SMS, SMTN, SMU1, SMUG1, SMURF1, SMURF2, SMYD2, SMYD3, SMYD4, SMYD5, SNAI1, SNAI2, SNAI3, SNAP23, SNAP29, SNAP47, SNAPC1, SNAPC2,
SNAPC3, SNAPC4, SNAPC5, SNAPIN, SNCAIP, SNCB, SND1, SNED1, SNF8, SNIP1, SNN, SNORC, SNRK, SNRNP200, SNRNP25, SNRNP27, SNRNP35, SNRNP40, SNRNP48, SNRNP70, SNRPA, SNRPA1, SNRPB, SNRPB2, SNRPC,
SNRPD1, SNRPD2, SNRPD3, SNRPE, SNRPF, SNRPG, SNRPN, SNTA1, SNTB1, SNTB2, SNTG1, SNU13, SNUPN, SNURF, SNW1, SNX1, SNX10, SNX11, SNX12, SNX13, SNX14, SNX15, SNX16, SNX17, SNX18,
SNX19, SNX2, SNX20, SNX21, SNX22, SNX25, SNX27, SNX29, SNX3, SNX30, SNX32, SNX33, SNX4, SNX5, SNX6, SNX8, SNX9, SOAT1, SOAT2, SOBP, SOCS1, SOCS2, SOCS3, SOCS4, SOCS5,
SOCS6, SOCS7, SOD1, SOD2, SOHLH2, SON, SORBS1, SORBS2, SORBS3, SORCS2, SORCS3, SORD, SORL1, SORT1, SOS1, SOS2, SOST, SOWAHA, SOWAHB, SOWAHC, SOX12, SOX2, SOX5, SOX6, SOX7,
SOX9, SP1, SP100, SP110, SP140, SP140L, SP2, SP3, SP4, SP5, SP7, SPA17, SPACA3, SPACA5, SPACA6, SPACA9, SPAG1, SPAG16, SPAG4, SPAG5, SPAG6, SPAG7, SPAG8, SPAG9, SPART,
SPAST, SPATA1, SPATA12, SPATA13, SPATA17, SPATA18, SPATA2, SPATA20, SPATA24, SPATA2L, SPATA32, SPATA33, SPATA4, SPATA6, SPATA6L, SPATA7, SPATC1, SPATC1L, SPATS1, SPATS2, SPC24, SPC25, SPCS1, SPCS2, SPCS3,
SPDL1, SPDYA, SPECC1, SPECC1L, SPEN, SPESP1, SPG11, SPG21, SPG7, SPHK1, SPHK2, SPI1, SPIB, SPICE1, SPIDR, SPIN1, SPIN2B, SPIN3, SPIN4, SPINDOC, SPINT1, SPINT2, SPIRE1, SPIRE2, SPMAP1,
SPMIP4, SPN, SPNS1, SPNS2, SPOCD1, SPOCK1, SPOCK3, SPON2, SPOP, SPOPL, SPOUT1, SPPL2A, SPPL2B, SPPL3, SPR, SPRED1, SPRED2, SPRED3, SPRING, SPRR2E, SPRY1, SPRY2, SPRY4, SPRYD3, SPRYD4,
SPRYD7, SPSB1, SPSB2, SPSB3, SPTAN1, SPTB, SPTBN1, SPTBN4, SPTBN5, SPTLC1, SPTLC2, SPTSSA, SPTY2D1, SPX, SQLE, SQOR, SQSTM1, SRA1, SRBD1, SRC, SRCAP, SRCIN1, SRD5A1, SRD5A3, SREBF1,
SREBF2, SREK1, SREK1IP1, SRF, SRFBP1, SRGAP1, SRGAP2, SRGAP2C, SRGAP3, SRGN, SRI, SRM, SRP14, SRP19, SRP54, SRP68, SRP72, SRP9, SRPK1, SRPK2, SRPRA, SRPRB, SRR, SRRD, SRRM1,
SRRM2, SRRM3, SRRM5, SRRT, SRSF1, SRSF10, SRSF11, SRSF12, SRSF2, SRSF3, SRSF4, SRSF5, SRSF6, SRSF7, SRSF8, SRSF9, SRXN1, SS18, SS18L1, SS18L2, SSB, SSBP1, SSBP2, SSBP3, SSBP4,
SSC5D, SSH1, SSH2, SSH3, SSNA1, SSPN, SSPOP, SSR1, SSR2, SSR3, SSR4, SSRP1, SSTR2, SSU72, SSUH2, SSX2IP, ST13, ST20, ST3GAL1, ST3GAL2, ST3GAL3, ST3GAL4, ST3GAL5, ST3GAL6, ST6GAL1,
ST6GALNAC2, ST6GALNAC3, ST6GALNAC4, ST6GALNAC6, ST7, ST7L, ST8SIA1, ST8SIA4, ST8SIA5, STAG1, STAG2, STAG3, STAM, STAM2, STAMBP, STAMBPL1, STAP1, STAP2, STAR, STARD10, STARD3, STARD3NL, STARD4, STARD5, STARD6,
STARD7, STARD9, STAT1, STAT2, STAT3, STAT4, STAT5A, STAT5B, STAT6, STAU1, STAU2, STC2, STEAP1, STEAP1B, STEAP3, STEEP1, STIL, STIM1, STIM2, STIMATE, STIMATE-MUSTN1, STING1, STIP1, STK10, STK11,
STK11IP, STK16, STK17A, STK17B, STK24, STK25, STK26, STK3, STK32B, STK32C, STK33, STK35, STK36, STK38, STK38L, STK4, STK40, STKLD1, STMN1, STMN3, STMND1, STMP1, STN1, STOM, STOML1,
STOML2, STON1, STOX1, STOX2, STPG1, STPG2, STRA6, STRADA, STRADB, STRAP, STRBP, STRIP1, STRIP2, STRN, STRN3, STRN4, STS, STT3A, STT3B, STUB1, STX10, STX11, STX12, STX16, STX16-NPEPL1,
STX17, STX18, STX1A, STX1B, STX2, STX3, STX4, STX5, STX6, STX7, STX8, STXBP1, STXBP2, STXBP3, STXBP4, STXBP5, STXBP5L, STYK1, STYX, STYXL1, SUB1, SUCLA2, SUCLG1, SUCLG2, SUCNR1,
SUCO, SUDS3, SUFU, SUGCT, SUGP1, SUGP2, SUGT1, SULF2, SULT1A1, SULT2B1, SULT6B1, SUMF1, SUMF2, SUMO1, SUMO2, SUMO3, SUN1, SUN2, SUOX, SUPT16H, SUPT20H, SUPT3H, SUPT4H1, SUPT5H, SUPT6H,
SUPT7L, SUPV3L1, SURF1, SURF2, SURF4, SURF6, SUSD3, SUSD4, SUSD6, SUV39H1, SUV39H2, SUZ12, SV2B, SVBP, SVIL, SVIP, SVOP, SWAP70, SWI5, SWSAP1, SWT1, SYAP1, SYBU, SYCE1L, SYCE2,
SYCE3, SYCP2, SYDE2, SYF2, SYK, SYMPK, SYN1, SYN3, SYNCRIP, SYNDIG1L, SYNE1, SYNE2, SYNE3, SYNE4, SYNGAP1, SYNGR1, SYNGR2, SYNGR3, SYNGR4, SYNJ1, SYNJ2, SYNM, SYNPO, SYNPO2L, SYNRG,
SYP, SYPL1, SYS1, SYS1-DBNDD2, SYT1, SYT14, SYT16, SYT17, SYT5, SYT7, SYTL1, SYTL3, SYVN1, SZRD1, SZT2, TAB1, TAB2, TAB3, TACC1, TACC3, TACO1, TACR1, TACR2, TACSTD2, TADA1,
TADA3, TAF1, TAF10, TAF11, TAF12, TAF13, TAF15, TAF1A, TAF1B, TAF1C, TAF1D, TAF2, TAF3, TAF4, TAF4B, TAF5, TAF5L, TAF6, TAF6L, TAF7, TAF8, TAF9, TAF9B, TAFA2, TAFA3,
TAFAZZIN, TAGAP, TAGLN, TAGLN2, TALDO1, TAMALIN, TAMM41, TANC1, TANGO2, TANGO6, TANK, TAOK1, TAOK2, TAOK3, TAP1, TAP2, TAPBP, TAPBPL, TAPT1, TARBP1, TARBP2, TARDBP, TARS1, TARS2, TARS3,
TAS1R1, TAS1R3, TAS2R14, TASL, TASOR, TASOR2, TASP1, TAT, TATDN1, TATDN2, TATDN3, TAX1BP1, TAX1BP3, TBC1D1, TBC1D10A, TBC1D10B, TBC1D10C, TBC1D12, TBC1D13, TBC1D14, TBC1D15, TBC1D16, TBC1D17, TBC1D19, TBC1D2,
TBC1D20, TBC1D22A, TBC1D22B, TBC1D23, TBC1D24, TBC1D25, TBC1D2B, TBC1D30, TBC1D31, TBC1D32, TBC1D4, TBC1D5, TBC1D7, TBC1D8, TBC1D8B, TBC1D9, TBC1D9B, TBCA, TBCB, TBCC, TBCCD1, TBCD, TBCE, TBCEL, TBCK,
TBK1, TBKBP1, TBL1X, TBL1XR1, TBL2, TBL3, TBP, TBPL1, TBPL2, TBR1, TBX1, TBX10, TBX20, TBX21, TBX6, TBXAS1, TBXT, TC2N, TCAF1, TCAIM, TCEA1, TCEA2, TCEAL1, TCEAL3, TCEANC,
TCEANC2, TCERG1, TCF12, TCF19, TCF24, TCF25, TCF3, TCF4, TCF7, TCF7L1, TCF7L2, TCFL5, TCHP, TCIRG1, TCL1A, TCN2, TCOF1, TCP1, TCP11, TCP11L1, TCP11L2, TCTA, TCTN1, TCTN2, TCTN3,
TDG, TDP1, TDP2, TDRD10, TDRD3, TDRD7, TDRKH, TEAD1, TEAD2, TEAD3, TEAD4, TEC, TECPR1, TECPR2, TECR, TEDC1, TEDC2, TEF, TEFM, TEKT1, TEKT4, TEKT5, TELO2, TEN1, TENM3,
TENM4, TENT2, TENT4A, TENT4B, TENT5A, TENT5B, TENT5C, TEP1, TEPSIN, TERB1, TERF1, TERF2, TERF2IP, TERT, TES, TESC, TESK1, TESK2, TESMIN, TESPA1, TET1, TET2, TET3, TEX10, TEX14,
TEX2, TEX22, TEX261, TEX264, TEX30, TEX38, TEX46, TEX48, TEX54, TEX9, TFAM, TFAP2A, TFAP2C, TFAP4, TFB1M, TFB2M, TFCP2, TFCP2L1, TFDP1, TFDP2, TFE3, TFEB, TFF1, TFG, TFIP11,
TFPI2, TFPT, TFR2, TFRC, TG, TGDS, TGFA, TGFB1, TGFB2, TGFB3, TGFBR1, TGFBR2, TGFBR3, TGFBRAP1, TGIF1, TGIF2, TGIF2-RAB5IF, TGM2, TGM5, TGM6, TGOLN2, TGS1, THADA, THAP1, THAP11,
THAP12, THAP2, THAP3, THAP4, THAP5, THAP6, THAP7, THAP8, THAP9, THBS1, THBS3, THBS4, THEM4, THEM6, THEMIS2, THG1L, THNSL1, THNSL2, THOC1, THOC2, THOC3, THOC5, THOC6, THOC7, THOP1,
THRA, THRAP3, THSD4, THSD8, THTPA, THUMPD1, THUMPD2, THUMPD3, THY1, THYN1, TIA1, TIAL1, TIAM1, TIAM2, TICAM1, TICAM2, TICRR, TIE1, TIFA, TIGAR, TIGD1, TIGD2, TIGD3, TIGD4, TIGD5,
TIGD6, TIGD7, TIGIT, TIMCC, TIMELESS, TIMM10, TIMM10B, TIMM13, TIMM17A, TIMM17B, TIMM21, TIMM22, TIMM23, TIMM23B, TIMM29, TIMM44, TIMM50, TIMM8A, TIMM8B, TIMM9, TIMMDC1, TIMP1, TIMP2, TINCR, TINF2,
TIPARP, TIPE1, TIPE2, TIPE3, TIPIN, TIPRL, TIRAP, TJAP1, TJP2, TJP3, TK1, TK2, TKFC, TKT, TLCD1, TLCD2, TLCD3A, TLCD3B, TLCD4, TLCD4-RWDD3, TLE1, TLE2, TLE3, TLE4, TLE5,
TLE6, TLK1, TLK2, TLL2, TLN1, TLN2, TLNRD1, TLR1, TLR10, TLR2, TLR3, TLR5, TLR6, TLR7, TLR9, TLX1, TM2D1, TM2D2, TM2D3, TM6SF1, TM7SF2, TM7SF3, TM9SF1, TM9SF2, TM9SF3,
TM9SF4, TMA16, TMA7, TMBIM1, TMBIM4, TMBIM6, TMC1, TMC4, TMC5, TMC6, TMC8, TMCC1, TMCC2, TMCC3, TMCO1, TMCO4, TMCO6, TMED1, TMED10, TMED2, TMED3, TMED4, TMED5, TMED7, TMED8,
TMED9, TMEFF1, TMEM100, TMEM101, TMEM102, TMEM106A, TMEM106B, TMEM106C, TMEM107, TMEM108, TMEM11, TMEM115, TMEM116, TMEM117, TMEM120A, TMEM120B, TMEM121, TMEM123, TMEM125, TMEM126A, TMEM126B, TMEM127, TMEM128, TMEM129, TMEM130,
TMEM131, TMEM131L, TMEM132A, TMEM132B, TMEM132C, TMEM134, TMEM135, TMEM138, TMEM140, TMEM141, TMEM143, TMEM145, TMEM147, TMEM14A, TMEM14B, TMEM14C, TMEM150A, TMEM154, TMEM156, TMEM158, TMEM160, TMEM161A, TMEM161B, TMEM164, TMEM165,
TMEM167A, TMEM167B, TMEM168, TMEM169, TMEM17, TMEM170A, TMEM170B, TMEM175, TMEM177, TMEM178B, TMEM179, TMEM179B, TMEM18, TMEM182, TMEM183A, TMEM184B, TMEM184C, TMEM185A, TMEM185B, TMEM186, TMEM187, TMEM191B, TMEM192, TMEM198, TMEM200A,
TMEM201, TMEM203, TMEM205, TMEM208, TMEM209, TMEM214, TMEM215, TMEM216, TMEM217, TMEM218, TMEM219, TMEM220, TMEM221, TMEM222, TMEM223, TMEM229B, TMEM230, TMEM231, TMEM232, TMEM234, TMEM235, TMEM237, TMEM238, TMEM242, TMEM243,
TMEM245, TMEM247, TMEM248, TMEM25, TMEM250, TMEM254, TMEM255B, TMEM256, TMEM256-PLSCR3, TMEM258, TMEM259, TMEM260, TMEM263, TMEM266, TMEM267, TMEM268, TMEM272, TMEM273, TMEM278, TMEM33, TMEM35B, TMEM37, TMEM38A, TMEM38B, TMEM39A,
TMEM39B, TMEM41A, TMEM41B, TMEM42, TMEM43, TMEM44, TMEM45A, TMEM50A, TMEM50B, TMEM51, TMEM52, TMEM52B, TMEM53, TMEM54, TMEM59, TMEM60, TMEM62, TMEM63A, TMEM63B, TMEM63C, TMEM64, TMEM65, TMEM67, TMEM68, TMEM69,
TMEM70, TMEM74, TMEM79, TMEM80, TMEM82, TMEM86A, TMEM87A, TMEM87B, TMEM88, TMEM8B, TMEM9, TMEM91, TMEM94, TMEM97, TMEM9B, TMF1, TMIE, TMIGD3, TMLHE, TMOD1, TMOD2, TMOD3, TMPO, TMPPE, TMPRSS15,
TMPRSS3, TMPRSS4, TMPRSS6, TMSB10, TMSB15A, TMSB15B, TMSB4X, TMT1A, TMTC1, TMTC2, TMTC3, TMTC4, TMUB1, TMUB2, TMX1, TMX2, TMX3, TMX4, TNC, TNF, TNFAIP1, TNFAIP2, TNFAIP3, TNFAIP8, TNFRSF10A,
TNFRSF10B, TNFRSF10C, TNFRSF10D, TNFRSF11A, TNFRSF11B, TNFRSF12A, TNFRSF13B, TNFRSF13C, TNFRSF14, TNFRSF17, TNFRSF18, TNFRSF19, TNFRSF1A, TNFRSF1B, TNFRSF21, TNFRSF25, TNFRSF4, TNFRSF6B, TNFRSF8, TNFRSF9, TNFSF10, TNFSF11, TNFSF12, TNFSF13, TNFSF13B,
TNFSF14, TNFSF15, TNFSF4, TNFSF8, TNFSF9, TNIK, TNIP1, TNIP2, TNK1, TNK2, TNKS, TNKS2, TNNC1, TNNC2, TNNI1, TNNI2, TNNI3K, TNNT1, TNNT3, TNPO1, TNPO2, TNPO3, TNRC18, TNRC6A, TNRC6B,
TNRC6C, TNS2, TNS3, TNS4, TOB1, TOB2, TOE1, TOGARAM1, TOLLIP, TOM1, TOM1L1, TOM1L2, TOMM20, TOMM20L, TOMM22, TOMM34, TOMM40, TOMM40L, TOMM5, TOMM6, TOMM7, TOMM70, TONSL, TOP1, TOP2A,
TOP2B, TOP3A, TOP3B, TOP6BL, TOPBP1, TOPORS, TOR1A, TOR1AIP1, TOR1AIP2, TOR1B, TOR2A, TOR3A, TOR4A, TOX, TOX2, TOX4, TP53, TP53BP1, TP53BP2, TP53I11, TP53I13, TP53I3, TP53INP1, TP53INP2, TP53RK,
TP53TG5, TP63, TP73, TPBG, TPCN1, TPCN2, TPD52, TPD52L1, TPD52L2, TPGS1, TPGS2, TPH2, TPI1, TPK1, TPM1, TPM2, TPM3, TPM4, TPMT, TPP1, TPP2, TPR, TPRA1, TPRG1, TPRG1L,
TPRKB, TPRN, TPRX1, TPST1, TPST2, TPT1, TPX2, TRA2A, TRA2B, TRABD, TRABD2A, TRABD2B, TRADD, TRAF1, TRAF2, TRAF3, TRAF3IP2, TRAF3IP3, TRAF4, TRAF5, TRAF6, TRAF7, TRAFD1, TRAIP, TRAJ10,
TRAJ11, TRAJ12, TRAJ25, TRAJ26, TRAJ27, TRAJ28, TRAJ31, TRAJ32, TRAJ33, TRAJ34, TRAJ35, TRAJ37, TRAJ38, TRAJ40, TRAJ42, TRAJ43, TRAJ44, TRAJ45, TRAJ46, TRAJ47, TRAJ48, TRAJ49, TRAJ5, TRAJ50, TRAJ52,
TRAJ53, TRAJ56, TRAJ57, TRAJ59, TRAJ6, TRAJ7, TRAK1, TRAK2, TRAM1, TRAM2, TRAP1, TRAPPC1, TRAPPC10, TRAPPC11, TRAPPC12, TRAPPC13, TRAPPC14, TRAPPC2, TRAPPC2B, TRAPPC2L, TRAPPC3, TRAPPC4, TRAPPC5, TRAPPC6A, TRAPPC6B,
TRAPPC8, TRAPPC9, TRAV13-1, TRAV13-2, TRAV36DV7, TRBJ2-4, TRBJ2-5, TRBJ2-6, TRBJ2-7, TRBV19, TRBV20OR9-2, TRDJ1, TRDMT1, TRDV3, TREML2, TRERF1, TREX1, TREX2, TRGV1, TRIAP1, TRIB1, TRIB2, TRIB3, TRIM11, TRIM13,
TRIM14, TRIM16, TRIM21, TRIM22, TRIM23, TRIM24, TRIM25, TRIM26, TRIM27, TRIM28, TRIM29, TRIM3, TRIM31, TRIM32, TRIM33, TRIM34, TRIM35, TRIM36, TRIM37, TRIM38, TRIM39, TRIM4, TRIM40, TRIM41, TRIM44,
TRIM45, TRIM46, TRIM47, TRIM5, TRIM52, TRIM55, TRIM56, TRIM59, TRIM6, TRIM6-TRIM34, TRIM61, TRIM62, TRIM65, TRIM66, TRIM67, TRIM69, TRIM7, TRIM71, TRIM8, TRIM9, TRIO, TRIOBP, TRIP10, TRIP11, TRIP12,
TRIP13, TRIP4, TRIP6, TRIR, TRIT1, TRMO, TRMT1, TRMT10A, TRMT10B, TRMT10C, TRMT11, TRMT112, TRMT13, TRMT1L, TRMT2A, TRMT44, TRMT5, TRMT6, TRMT61A, TRMT61B, TRMU, TRNAU1AP, TRNP1, TRNT1, TROAP,
TRPA1, TRPC1, TRPC3, TRPC4AP, TRPC6, TRPM1, TRPM2, TRPM7, TRPT1, TRPV2, TRPV3, TRUB1, TRUB2, TSACC, TSC1, TSC2, TSC22D1, TSC22D2, TSC22D3, TSC22D4, TSEN15, TSEN2, TSEN34, TSEN54, TSFM,
TSG101, TSGA10, TSHR, TSHZ1, TSHZ2, TSKU, TSLIG1, TSLIG2, TSLIG3A, TSLIG3B, TSLIG3C, TSLP, TSN, TSNARE1, TSNAX, TSNAX-DISC1, TSNAXIP1, TSPAN10, TSPAN12, TSPAN14, TSPAN15, TSPAN16, TSPAN17, TSPAN18, TSPAN19,
TSPAN3, TSPAN31, TSPAN32, TSPAN33, TSPAN4, TSPAN5, TSPAN8, TSPAN9, TSPO, TSPOAP1, TSPYL1, TSPYL2, TSPYL4, TSPYL5, TSR1, TSR2, TSR3, TSSC4, TSSK3, TSSK6, TST, TSTD1, TSTD2, TSTD3P, TTBK1,
TTBK2, TTC1, TTC12, TTC13, TTC14, TTC16, TTC17, TTC19, TTC21A, TTC21B, TTC22, TTC23, TTC23L, TTC24, TTC27, TTC28, TTC29, TTC3, TTC31, TTC32, TTC33, TTC38, TTC39A, TTC39B, TTC39C,
TTC4, TTC5, TTC7A, TTC8, TTC9, TTC9B, TTC9C, TTF1, TTF2, TTI1, TTI2, TTK, TTL, TTLL1, TTLL10, TTLL11, TTLL12, TTLL13, TTLL3, TTLL4, TTLL5, TTLL6, TTLL7, TTLL9, TTPAL,
TTYH1, TTYH2, TTYH3, TUB, TUBA1A, TUBA1B, TUBA1C, TUBA4A, TUBA4B, TUBA8, TUBB, TUBB2A, TUBB2B, TUBB4A, TUBB4B, TUBB6, TUBB8, TUBD1, TUBE1, TUBG1, TUBG2, TUBGCP2, TUBGCP3, TUBGCP4, TUBGCP5,
TUBGCP6, TUFM, TUFT1, TULP2, TULP3, TULP4, TUSC2, TUT1, TUT4, TUT7, TVP23A, TVP23B, TWF1, TWF2, TWNK, TWSG1, TXLNA, TXLNB, TXLNG, TXN, TXN2, TXNDC11, TXNDC12, TXNDC15, TXNDC16,
TXNDC17, TXNDC5, TXNDC9, TXNIP, TXNL1, TXNL4A, TXNL4B, TXNRD1, TXNRD2, TYK2, TYMP, TYMS, TYROBP, TYSND1, TYW1, TYW1B, TYW2, TYW3, TYW5, TZMP1, U2AF1L4, U2AF2, U2SURP, UACA, UAP1,
UAP1L1, UBA1, UBA2, UBA3, UBA5, UBA52, UBA6, UBA7, UBAC1, UBAC2, UBALD1, UBALD2, UBAP1, UBAP2, UBAP2L, UBB, UBC, UBE2A, UBE2B, UBE2C, UBE2D1, UBE2D2, UBE2D3, UBE2D4, UBE2E1,
UBE2E2, UBE2E3, UBE2F, UBE2F-SCLY, UBE2G1, UBE2G2, UBE2H, UBE2I, UBE2J1, UBE2J2, UBE2K, UBE2L3, UBE2L5, UBE2L6, UBE2M, UBE2N, UBE2O, UBE2Q1, UBE2Q2, UBE2R2, UBE2S, UBE2T, UBE2V1, UBE2V2, UBE2W,
UBE2Z, UBE3A, UBE3B, UBE3C, UBE3D, UBE4A, UBE4B, UBFD1, UBIAD1, UBL3, UBL4A, UBL5, UBL7, UBLCP1, UBN1, UBN2, UBOX5, UBP1, UBQLN1, UBQLN2, UBQLN4, UBR1, UBR2, UBR3, UBR4,
UBR5, UBR7, UBTD1, UBTD2, UBTF, UBXN1, UBXN10, UBXN11, UBXN2A, UBXN2B, UBXN4, UBXN6, UBXN7, UBXN8, UCHL1, UCHL3, UCHL5, UCK1, UCK2, UCKL1, UCN2, UCP2, UEVLD, UFC1, UFD1,
UFL1, UFM1, UFSP1, UFSP2, UGCG, UGDH, UGGT1, UGGT2, UGP2, UGT8, UHRF1, UHRF2, UIMC1, ULBP1, ULBP2, ULBP3, ULK1, ULK2, ULK3, ULK4, UMAD1, UMODL1, UMPS, UNC119, UNC119B,
UNC13A, UNC13B, UNC13D, UNC45A, UNC50, UNC5A, UNC5C, UNC79, UNC80, UNC93B1, UNG, UNK, UNKL, UPB1, UPF1, UPF2, UPF3A, UPF3B, UPK1A, UPK2, UPK3A, UPK3BL1, UPP1, UPP2, UPRT,
UQCC1, UQCC2, UQCC3, UQCC4, UQCC5, UQCC6, UQCR10, UQCR11, UQCRB, UQCRC1, UQCRC2, UQCRH, UQCRQ, URB1, URB2, URGCP, URGCP-MRPS24, URI1, URM1, UROD, UROS, USB1, USE1, USF1, USF2,
USF3, USH1G, USHBP1, USO1, USP1, USP10, USP11, USP12, USP13, USP14, USP15, USP16, USP18, USP19, USP2, USP20, USP21, USP22, USP24, USP25, USP27X, USP28, USP3, USP30, USP31,
USP32, USP33, USP34, USP35, USP36, USP37, USP38, USP39, USP4, USP40, USP42, USP43, USP44, USP45, USP46, USP47, USP48, USP49, USP5, USP51, USP53, USP54, USP6NL, USP7, USP8,
USP9X, USPL1, UST, UTP11, UTP15, UTP18, UTP23, UTP25, UTP3, UTP4, UTP6, UTRN, UTS2B, UTS2R, UVRAG, UVSSA, UXS1, UXT, VAC14, VAMP1, VAMP2, VAMP3, VAMP4, VAMP5, VAMP7,
VAMP8, VANGL1, VANGL2, VAPA, VAPB, VARS1, VARS2, VASH1, VASH2, VASN, VASP, VAT1, VAT1L, VAV1, VAV2, VAV3, VAX2, VBP1, VCAM1, VCF1, VCF2, VCL, VCP, VCPIP1, VCPKMT,
VDAC1, VDAC2, VDAC3, VDR, VEGFA, VEPH1, VEZF1, VEZT, VGF, VGLL2, VGLL4, VHL, VIL1, VILL, VIM, VIPAS39, VIPR1, VIRMA, VKORC1, VKORC1L1, VLDLR, VMA12, VMA21, VMA22, VMAC,
VMP1, VNN2, VOPP1, VPREB1, VPREB3, VPS11, VPS13A, VPS13B, VPS13C, VPS13D, VPS16, VPS18, VPS25, VPS26A, VPS26B, VPS26C, VPS28, VPS29, VPS33A, VPS33B, VPS35, VPS35L, VPS36, VPS37A, VPS37B,
VPS37C, VPS37D, VPS39, VPS41, VPS45, VPS4A, VPS4B, VPS50, VPS51, VPS52, VPS53, VPS54, VPS72, VPS8, VPS9D1, VRK1, VRK2, VRK3, VRTN, VSIG10, VSIG10L, VSIG8, VSIR, VSNL1, VSTM2L,
VTA1, VTI1A, VTI1B, VTN, VWA1, VWA3B, VWA5A, VWA5B2, VWA7, VWA8, VWC2, VWCE, WAC, WAPL, WARS1, WARS2, WAS, WASF1, WASF2, WASHC2A, WASHC2C, WASHC3, WASHC4, WASHC5, WASL,
WBP1, WBP11, WBP1L, WBP2, WBP2NL, WBP4, WDCP, WDFY1, WDFY2, WDFY4, WDHD1, WDPCP, WDR1, WDR11, WDR12, WDR13, WDR17, WDR18, WDR19, WDR20, WDR24, WDR25, WDR26, WDR27, WDR3,
WDR31, WDR33, WDR35, WDR36, WDR37, WDR38, WDR4, WDR41, WDR43, WDR44, WDR45, WDR45B, WDR46, WDR47, WDR48, WDR5, WDR53, WDR54, WDR55, WDR59, WDR5B, WDR6, WDR62, WDR7, WDR70,
WDR73, WDR74, WDR75, WDR76, WDR77, WDR81, WDR82, WDR83, WDR83OS, WDR86, WDR87, WDR89, WDR90, WDR91, WDR93, WDR97, WDSUB1, WDTC1, WEE1, WFDC2, WFDC3, WFDC5, WFIKKN1, WFS1, WHAMM,
WHR1, WHRN, WIF1, WIPF1, WIPF2, WIPF3, WIPI1, WIPI2, WIZ, WNK1, WNK2, WNK3, WNK4, WNT1, WNT10A, WNT11, WNT2, WNT2B, WNT4, WNT5B, WNT6, WNT7B, WRAP53, WRAP73, WRN,
WRNIP1, WSB1, WSB2, WSCD1, WSCD2, WTAP, WWC1, WWC2, WWC3, WWOX, WWP1, WWP2, WWTR1, XAB2, XBP1, XIAP, XIRP1, XK, XKR4, XKR6, XKR9, XKRX, XPA, XPC, XPNPEP1,
XPNPEP3, XPO1, XPO4, XPO5, XPO6, XPO7, XPOT, XPR1, XRCC1, XRCC2, XRCC3, XRCC4, XRCC5, XRCC6, XRN1, XRN2, XRRA1, XTBD1, XXYLT1, XYLB, XYLT1, XYLT2, YAE1, YAF2, YAP1,
YARS1, YARS2, YBEY, YBX1, YBX2, YBX3, YDJC, YEATS2, YEATS4, YES1, YIF1A, YIF1B, YIPF1, YIPF2, YIPF3, YIPF4, YIPF5, YIPF6, YIPF7, YJEFN3, YJU2, YJU2B, YKT6, YLPM1, YME1L1,
YOD1, YPEL1, YPEL2, YPEL3, YPEL5, YRDC, YTHDC1, YTHDC2, YTHDF1, YTHDF2, YTHDF3, YWHAB, YWHAE, YWHAG, YWHAH, YWHAQ, YWHAZ, YY1, YY1AP1, ZACN, ZAN, ZAR1L, ZBBX, ZBED1, ZBED11,
ZBED3, ZBED4, ZBED5, ZBED6, ZBED8, ZBED8L, ZBP1, ZBTB1, ZBTB10, ZBTB11, ZBTB12, ZBTB14, ZBTB17, ZBTB18, ZBTB2, ZBTB20, ZBTB21, ZBTB22, ZBTB24, ZBTB25, ZBTB26, ZBTB3, ZBTB32, ZBTB33, ZBTB34,
ZBTB35, ZBTB37, ZBTB38, ZBTB39, ZBTB4, ZBTB40, ZBTB41, ZBTB42, ZBTB43, ZBTB44, ZBTB45, ZBTB47, ZBTB48, ZBTB49, ZBTB5, ZBTB6, ZBTB7A, ZBTB7B, ZBTB7C, ZBTB8A, ZBTB9, ZC2HC1A, ZC2HC1C, ZC3H10, ZC3H11A,
ZC3H11D, ZC3H12A, ZC3H12C, ZC3H12D, ZC3H13, ZC3H14, ZC3H15, ZC3H18, ZC3H3, ZC3H4, ZC3H6, ZC3H7A, ZC3H7B, ZC3H8, ZC3HAV1, ZC3HAV1L, ZC3HC1, ZC4H2, ZCCHC10, ZCCHC12, ZCCHC14, ZCCHC17, ZCCHC18, ZCCHC2, ZCCHC24,
ZCCHC4, ZCCHC7, ZCCHC8, ZCCHC9, ZCRB1, ZCWPW1, ZCWPW2, ZDBF2, ZDHHC1, ZDHHC12, ZDHHC13, ZDHHC14, ZDHHC15, ZDHHC16, ZDHHC17, ZDHHC18, ZDHHC2, ZDHHC20, ZDHHC21, ZDHHC23, ZDHHC24, ZDHHC3, ZDHHC4, ZDHHC5, ZDHHC6,
ZDHHC7, ZDHHC8, ZDHHC9, ZEB1, ZEB2, ZER1, ZFAND1, ZFAND2A, ZFAND2B, ZFAND3, ZFAND4, ZFAND5, ZFAND6, ZFAT, ZFC3H1, ZFHX2, ZFP1, ZFP14, ZFP2, ZFP3, ZFP30, ZFP36, ZFP36L1, ZFP36L2, ZFP37,
ZFP41, ZFP62, ZFP64, ZFP69, ZFP69B, ZFP82, ZFP90, ZFP91, ZFP91-CNTF, ZFPL1, ZFPM1, ZFPM2, ZFR, ZFR2, ZFTA, ZFTRAF1, ZFX, ZFYVE1, ZFYVE16, ZFYVE19, ZFYVE21, ZFYVE26, ZFYVE27, ZFYVE28, ZFYVE9,
ZGPAT, ZGRF1, ZHX1, ZHX1-C8orf76, ZHX2, ZHX3, ZIC2, ZIK1, ZKSCAN1, ZKSCAN2, ZKSCAN3, ZKSCAN4, ZKSCAN5, ZKSCAN7, ZKSCAN8, ZMAT1, ZMAT2, ZMAT3, ZMAT5, ZMIZ1, ZMIZ2, ZMPSTE24, ZMYM1, ZMYM2, ZMYM3,
ZMYM4, ZMYM5, ZMYM6, ZMYND10, ZMYND11, ZMYND12, ZMYND15, ZMYND19, ZMYND8, ZNF10, ZNF100, ZNF101, ZNF106, ZNF107, ZNF114, ZNF117, ZNF12, ZNF121, ZNF132, ZNF133, ZNF134, ZNF135, ZNF136, ZNF138, ZNF14,
ZNF140, ZNF141, ZNF142, ZNF143, ZNF146, ZNF148, ZNF155, ZNF16, ZNF160, ZNF165, ZNF169, ZNF17, ZNF174, ZNF175, ZNF177, ZNF18, ZNF180, ZNF181, ZNF182, ZNF184, ZNF185, ZNF189, ZNF19, ZNF195, ZNF197,
ZNF20, ZNF200, ZNF202, ZNF205, ZNF207, ZNF211, ZNF212, ZNF213, ZNF217, ZNF219, ZNF221, ZNF222, ZNF223, ZNF224, ZNF225, ZNF226, ZNF227, ZNF23, ZNF230, ZNF232, ZNF233, ZNF234, ZNF235, ZNF236, ZNF239,
ZNF24, ZNF248, ZNF25, ZNF250, ZNF251, ZNF253, ZNF254, ZNF256, ZNF26, ZNF260, ZNF263, ZNF264, ZNF266, ZNF267, ZNF268, ZNF273, ZNF274, ZNF275, ZNF276, ZNF277, ZNF28, ZNF280B, ZNF280C, ZNF280D, ZNF281,
ZNF282, ZNF284, ZNF285, ZNF286A, ZNF286B, ZNF287, ZNF292, ZNF296, ZNF3, ZNF30, ZNF302, ZNF304, ZNF316, ZNF317, ZNF318, ZNF319, ZNF32, ZNF320, ZNF321P, ZNF322, ZNF324, ZNF324B, ZNF326, ZNF329, ZNF331,
ZNF333, ZNF335, ZNF337, ZNF33A, ZNF33B, ZNF34, ZNF341, ZNF343, ZNF345, ZNF346, ZNF347, ZNF35, ZNF350, ZNF354A, ZNF354B, ZNF358, ZNF362, ZNF365, ZNF366, ZNF367, ZNF37A, ZNF382, ZNF383, ZNF384, ZNF385A,
ZNF385B, ZNF385C, ZNF385D, ZNF391, ZNF394, ZNF395, ZNF396, ZNF397, ZNF398, ZNF404, ZNF407, ZNF408, ZNF41, ZNF410, ZNF414, ZNF416, ZNF417, ZNF419, ZNF420, ZNF423, ZNF425, ZNF426, ZNF428, ZNF429, ZNF43,
ZNF430, ZNF431, ZNF432, ZNF436, ZNF438, ZNF439, ZNF44, ZNF440, ZNF441, ZNF442, ZNF443, ZNF444, ZNF445, ZNF446, ZNF449, ZNF45, ZNF451, ZNF460, ZNF461, ZNF462, ZNF467, ZNF468, ZNF470, ZNF473, ZNF48,
ZNF480, ZNF483, ZNF485, ZNF487, ZNF488, ZNF490, ZNF491, ZNF493, ZNF496, ZNF497, ZNF500, ZNF501, ZNF503, ZNF506, ZNF507, ZNF510, ZNF511, ZNF511-PRAP1, ZNF512, ZNF512B, ZNF513, ZNF514, ZNF516, ZNF517, ZNF518A,
ZNF518B, ZNF519, ZNF521, ZNF524, ZNF525, ZNF526, ZNF527, ZNF528, ZNF529, ZNF530, ZNF532, ZNF536, ZNF540, ZNF543, ZNF544, ZNF546, ZNF547, ZNF548, ZNF549, ZNF550, ZNF551, ZNF552, ZNF554, ZNF555, ZNF557,
ZNF558, ZNF561, ZNF562, ZNF563, ZNF564, ZNF565, ZNF566, ZNF567, ZNF568, ZNF569, ZNF57, ZNF570, ZNF571, ZNF572, ZNF573, ZNF574, ZNF575, ZNF576, ZNF577, ZNF578, ZNF579, ZNF580, ZNF581, ZNF582, ZNF583,
ZNF584, ZNF585A, ZNF585B, ZNF586, ZNF587, ZNF587B, ZNF589, ZNF592, ZNF593, ZNF594, ZNF596, ZNF597, ZNF598, ZNF599, ZNF600, ZNF605, ZNF606, ZNF607, ZNF608, ZNF609, ZNF610, ZNF611, ZNF613, ZNF614, ZNF615,
ZNF616, ZNF619, ZNF620, ZNF621, ZNF622, ZNF623, ZNF624, ZNF625, ZNF625-ZNF20, ZNF626, ZNF627, ZNF628, ZNF629, ZNF630, ZNF638, ZNF639, ZNF641, ZNF644, ZNF646, ZNF649, ZNF652, ZNF653, ZNF654, ZNF655, ZNF66,
ZNF660, ZNF664, ZNF668, ZNF669, ZNF670, ZNF670-ZNF695, ZNF671, ZNF672, ZNF674, ZNF675, ZNF677, ZNF680, ZNF684, ZNF687, ZNF688, ZNF689, ZNF691, ZNF692, ZNF695, ZNF696, ZNF697, ZNF699, ZNF7, ZNF70, ZNF700,
ZNF701, ZNF703, ZNF704, ZNF706, ZNF707, ZNF708, ZNF709, ZNF71, ZNF710, ZNF711, ZNF713, ZNF714, ZNF717, ZNF718, ZNF721, ZNF724, ZNF730, ZNF732, ZNF736, ZNF74, ZNF740, ZNF746, ZNF747, ZNF749, ZNF75A,
ZNF75D, ZNF76, ZNF761, ZNF763, ZNF764, ZNF765, ZNF766, ZNF768, ZNF77, ZNF770, ZNF771, ZNF772, ZNF773, ZNF775, ZNF776, ZNF778, ZNF780A, ZNF780B, ZNF781, ZNF782, ZNF783, ZNF784, ZNF785, ZNF786, ZNF787,
ZNF789, ZNF79, ZNF790, ZNF791, ZNF792, ZNF793, ZNF799, ZNF8, ZNF800, ZNF804A, ZNF805, ZNF808, ZNF81, ZNF813, ZNF814, ZNF816, ZNF821, ZNF823, ZNF827, ZNF829, ZNF83, ZNF830, ZNF831, ZNF836, ZNF837,
ZNF839, ZNF84, ZNF841, ZNF843, ZNF844, ZNF845, ZNF846, ZNF85, ZNF850, ZNF852, ZNF860, ZNF862, ZNF865, ZNF875, ZNF878, ZNF880, ZNF888, ZNF891, ZNF91, ZNF92, ZNF93, ZNFX1, ZNG1A, ZNHIT1, ZNHIT2,
ZNHIT3, ZNHIT6, ZNRD2, ZNRF1, ZNRF2, ZNRF3, ZP3, ZPBP, ZPBP2, ZPR1, ZRANB2, ZRANB3, ZRSR2, ZSCAN10, ZSCAN12, ZSCAN16, ZSCAN18, ZSCAN2, ZSCAN20, ZSCAN21, ZSCAN22, ZSCAN23, ZSCAN25, ZSCAN26, ZSCAN29,
ZSCAN30, ZSCAN31, ZSCAN32, ZSCAN5A, ZSCAN9, ZSWIM1, ZSWIM2, ZSWIM3, ZSWIM4, ZSWIM5, ZSWIM6, ZSWIM7, ZSWIM8, ZSWIM9, ZUP1, ZW10, ZWILCH, ZWINT, ZXDC, ZYG11A, ZYG11B, ZYX, ZZEF1, ZZZ3
